Organism: Sus scrofa
Source: Gene Ontology annotations
Aspect: biological process
Evidence codes: IBA biological aspect of ancestor; IC inferred by curator; IEA electronic annotation; ISS sequence or structural similarity

Genes annotated directly (3):
- RYR1 (ryanodine receptor 1): involved in, ISS
- MYL6 (myosin light chain 6): involved in, IC PMID:16953301
- MYH4: involved in, IBA; IEA

Genes annotated directly: involved in, IBA (14):
- FRMD4B (FERM domain containing 4B)
- LMOD1 (leiomodin 1)
- LMOD2 (leiomodin 2)
- MYH1
- MYH13 (myosin heavy chain 13)
- MYH2
- MYH3 (myosin heavy chain 3)
- MYH8 (myosin heavy chain 8)
- TMOD1 (tropomodulin 1)
- TMOD2 (tropomodulin 2)
- TMOD4 (tropomodulin 4)
- TPM2 (tropomyosin 2)
- TPM3 (tropomyosin 3)
- TPM4 (tropomyosin 4)

Genes annotated directly: involved in, IEA (7):
CACNA1S, CALD1, CHRNB1, CLCN1, GLRA1, KCND2, MYL4

Further genes annotated to more specific terms (65):
ALDOA, ANK2, ATP1B1, ATP2B4, BDKRB2, CACNA1C, CACNA2D1, CASQ2, CDK5RAP1, CHRNA1, CHRND, CHRNG, CSRP3, EDN1, EDN2, EDN3, EDNRA, EDNRB, GAA, GRK2, HTR1D, HTR2B, HTR7, JSRP1, KCNE1,
KCNE2, KCNE4, KCNE5, KCNH2, KCNJ2, KCNJ5, KCNJ8, KCNQ1, LOC100512810, MB, MYH7, MYL3, MYL9, MYLK, MYLK2, NEUROG1, PKP2, PVALEF, ROCK2, RYR2, RYR3, SCN11A, SCN1B, SCN2B, SCN3B,
SCN4B, STAC, STAC3, SULF1, SULF2, TIFAB, TNNC1, TNNC2, TNNI3, TNNT1, TNNT2, TNNT3, TPCN2, TPM1, VPS54

GO term: muscle contraction
A process in which force is generated within muscle tissue, resulting in a change in muscle geometry. Force generation involves a chemo-mechanical energy conversion step that is carried out by the actin/myosin complex activity, which generates force through ATP hydrolysis.
Identifier: GO:0006936
Parent terms: is a muscle system process
Child terms with annotated genes: smooth muscle contraction (19); striated muscle contraction (50); muscle filament sliding (3)
